Gene list: MP:0004852 decreased testis weight
Species: Mus musculus
Database: Enrichr library MGI Mammalian Phenotype 2017
Set type: genes associated with a phenotype

Genes (192):
Egr4, Bmp8b, Ccna1, Kdm3a, Dnd1, Pias2, Tert, Lep, Tex14, Adra1b, Hip1, Hspa2, Sh2b1, Otx2, Nr0b1, Plk4, Piwil1, Boll, Msh5, Cdk4, Brdt, Rad18, Eif2s2, Kiss1r, Mns1,
Kif18a, Tdrd5, Katnal1, Bcl2l2, Strbp, ZNF274, Tdrd9, Slc25a31, Fshb, CTSV, Nphp1, Safb, Ror2, Alk, Esr1, Crem, Prdx4, Pin1, CCDC169-SOHLH2, Kiss1, Ehd1, Mcm8, Bco2, Brip1, Stx2,
Pcsk1, Xpa, Sox8, Lama2, Alkbh1, Eif4g3, Nr5a1, Akap9, Mark2, E2f1, Sycp1, Ing2, Phf13, Rhobtb3, Nr2c2, ZNF384, Piwil4, Mov10l1, Cyp19a1, Fndc3a, Ago4, Bax, Camk4, Dmrtc2, Pax8,
Spo11, Fshr, Dedd, Ehd4, Fads2, Ahr, Slc19a2, Ghr, Nos1, Rad21l, Nr0b2, Prdm9, Ar, Chtf18, Pum1, Sult1e1, Map7, Hsp90aa1, Kit, Sycp3, Cib1, Pafah1b2, Hspa4, Meiob, Patz1,
Cep63, Bub1, Asz1, Tex19.1, Sun1, Inhba, Psap, Tbpl1, Syce2, Cpeb1, Adipor2, Gja1, Hormad1, Msh4, Dmc1, Prdm1, Ccnd2, Tkt, Hsf2, Tsc22d3, Rad51c, Bmyc, Pttg1, Kitl, Rxfp2,
Tnf, Sox3, Taf7l, Ptdss2, Tex15, Sohlh1, Gnrhr, Gal, Mad2l2, Cadm1, Snrpe, TCTE3, Rxfp1, Ovol1, Ube3a, Dhh, Rbm5, Eno4, Gal3st1, Atat1, Topaz1, Sycp2, Arl4a, Ncoa2, Ube2b,
Cnot7, Taf4b, Prokr2, THUMPD3-AS1, Mei4, Exo1, Lhcgr, Pick1, Etv5, Epb41l2, Papolb, Bmal1, Nxf2, Gprc6a, Ptp4a2, Sirt1, Nkx2-1, Piwil2, Fanca, Trp53, Cdkn2a, Map2, Limk2, Bglap, Acvr2a,
Elovl2, Tdrd12, M1ap, Ddhd1, Atr, Rabl2, Egr1, Tmf1, Fancg, Nanos3, Aspm, Fancc, Hormad2, Gtf2a1, Pum2, Nanos2, Mybl1
